Organism: Homo sapiens
Source: PTMsigDB
Category: NetPath pathway sites

Proteins with sites that go up (6):
- CCND1 (cyclin D1): T286 up
- CDKN1A (cyclin dependent kinase inhibitor 1A): T145 up
- CDKN1B (cyclin dependent kinase inhibitor 1B): T198 up
- CREB1 (cAMP responsive element binding protein 1): S133 up
- PTK2 (protein tyrosine kinase 2): Y397 up; Y861 up; Y925 up
- STAT3 (signal transducer and activator of transcription 3): Y705 up

Signature: AHR PATHWAY
